Organism: Homo sapiens
Source: GenCC gene-disease validity submissions

Genes (1):
- FRYL (FRY like transcription coactivator): moderate (autosomal dominant, G2P) PMID:38479391; strong (autosomal dominant, PanelApp Australia) PMID:38479391

Disease: Pan-Chung-Bellen syndrome
Identifier: MONDO:0975953
